Organism: Macaca mulatta
Source: Gene Ontology annotations
Aspect: biological process
Evidence codes: IBA biological aspect of ancestor

Genes annotated directly (2):
- SLC35D1 (solute carrier family 35 member D1): involved in, IBA
- SLC35D2 (solute carrier family 35 member D2): involved in, IBA

Further genes annotated to more specific terms (10):
SLC35A1, SLC35A2, SLC35A3, SLC35A4, SLC35A5, SLC35B4, SLC35C1, SLC35D3, SLC35D4, SLC35H1

GO term: nucleotide-sugar transmembrane transport
The directed movement of nucleotide-sugars into, out of or within a cell, or between cells, by means of some agent such as a transporter or pore. Nucleotide-sugars are any nucleotide in which the distal phosphoric residue of a nucleoside 5'-diphosphate is in glycosidic linkage with a monosaccharide or monosaccharide derivative.
Identifier: GO:0015780
Parent terms: is a organophosphate ester transport; is a nucleobase-containing compound transport; is a transmembrane transport; is a carbohydrate derivative transport
Child terms with annotated genes: purine nucleotide-sugar transmembrane transport (2); pyrimidine nucleotide-sugar transmembrane transport (11)
